Gene list: MP_ABNORMAL_MEMBRANOUS_LABYRINTH_MORPHOLOGY
Species: Mus musculus
Database: MSigDB 2026.2.Mm, Mammalian Phenotype Ontology
Description: any structural anomaly of the complex arrangement of communicating canaliculi and sacs suspended within the cavity of the bony labyrinth of the inner ear
Exact source: MP:0000035

Members (267):
Acan, Actb, Actg1, Adgrv1, Alg10, Ap1g1, Ap3d1, Apoe, Atf2, Atg4b, Atg5, Atoh1, Atp2b2, Atp6v0a4, Atp6v1b1, Atp8b1, Baiap2l2, Barhl1, Bbs1, Bbs4, Bdnf, Bloc1s5, Bloc1s6, Bmp4, Bsn,
Cachd1, Cacna1d, Calca, Casp3, Cc2d2a, Cdc14a, Cdh23, Cdkn1b, Cdkn2d, Ceacam16, Celsr1, Chd7, Chrna10, Chrna9, Cib2, Cldn11, Cldn14, Cldn9, Clic5, Clrn1, Cmah, Cobl, Col11a1, Col11a2, Col4a3,
Col9a1, Crmp1, Cyba, Cys1, Dchs1, Dlx5, Duox2, Dvl3, Ednrb, Efnb2, Elmod1, Elmod3, Emx2, Eps8, Eps8l2, Ercc1, Ercc6, Ercc8, Espn, Espnl, Esr2, Eya1, Fas, Fat4, Fbxo2,
Fgf10, Fgf20, Fgf3, Fgfr1, Fgfr2, Fgfr3, Fign, Foxi1, Fscn2, Fzd4, Gabra5, Gabrb2, Gabrb3, Gas2, Gata3, Gbx2, Gfi1, Gjb6, Gpsm2, Gpx1, Grid1, Grxcr1, Grxcr2, Gsdme, Hes1,
Hes5, Hgf, Hmx3, Hoxa1, Hoxb2, Hpn, Hr, Ids, Idua, Igf1, Igf1r, Ildr1, Insc, Jag1, Jag2, Kcne1, Kcnj10, Kcnma1, Kcnq1, Kcnq4, Kit, Klc2, Klhl18, Lama2, Ldhb,
Lhfpl5, Lmo4, Lmx1a, Loxhd1, Lrp2, Lrp6, Lrrn1, Mafb, Man2b1, Map3k1, Marveld2, Mcoln3, Mctp1, Mif, Mir96, Mitf, Mkks, Mks1, Mpv17, Mpzl2, Msrb3, Myo15a, Myo3a, Myo6, Myo7a,
Naglu, Ndp, Nfkb1, Ngfr, Nog, Notch1, Nox3, Noxo1, Nptn, Nr2f1, Nr4a3, Ntrk2, Ntrk3, Oc90, Ocm, Osbpl2, Otoa, Otof, Otog, Otop1, Otos, Otx1, P2rx2, Pax2, Pax3,
Pax8, Pcdh15, Pdzd7, Phex, Pjvk, Pknox2, Pls1, Plscr5, Polg, Pou1f1, Pou3f4, Pou4f3, Ppip5k2, Prickle1, Prps1, Psap, Ptk7, Ptpn11, Ptprq, Rdx, Rest, Ripor2, Ror1, Ror2, S1pr2,
Scarb2, Scrib, Sec24b, Shh, Six1, Slc12a2, Slc12a6, Slc12a7, Slc17a8, Slc19a2, Slc1a3, Slc25a13, Slc26a4, Slc26a5, Slc30a4, Slc44a2, Slc4a11, Slc4a7, Slc7a14, Slc7a8, Slitrk6, Smg9, Smpx, Sobp, Sod1,
Sox2, Sox9, Spry2, Srrm4, Strc, Sun1, Syne4, Synj2, Tbx1, Tbx10, Tecta, Tectb, Thra, Thrb, Tmc1, Tmem43, Tmem63b, Tmie, Tmprss3, Tmtc4, Tomt, Tpo, Tprn, Traf6, Triobp,
Tshr, Tspan12, Tub, Tubb4b, Tyrp1, Ucn, Ush1c, Ush1g, Ush2a, Usp53, Vangl1, Vangl2, Wbp2, Wdpcp, Wfs1, Whrn, Zeb1
